Compound: Fisogatinib
Species: Homo sapiens
Database: Probes & Drugs

Targets (7):
- CYP2B6 (cytochrome P450 family 2 subfamily B member 6): biochemical pActivity 4.66
- CYP2C8 (cytochrome P450 family 2 subfamily C member 8): biochemical pActivity 5.33
- CYP2C9 (cytochrome P450 family 2 subfamily C member 9): biochemical pActivity 4.62
- FGFR1 (fibroblast growth factor receptor 1): biochemical pActivity 6.02
- FGFR2 (fibroblast growth factor receptor 2): biochemical pActivity 5.92
- FGFR3 (fibroblast growth factor receptor 3): biochemical pActivity 6.24
- FGFR4 (fibroblast growth factor receptor 4): inhibitor; covalent; biochemical pActivity 8.03
